maintenance of nucleus location
Macaca mulatta, Gene Ontology annotations

Any process in which the nucleus is maintained in a specific location within a cell and prevented from moving elsewhere.

Identifier: GO:0051658
Synonyms: maintenance of cell nucleus location
Parent terms: is a nucleus localization; is a maintenance of organelle location
Aspect: biological process
Evidence codes: IEA electronic annotation

Genes annotated directly (1):
- SIRT1 (sirtuin 1): involved in, IEA
